Organism: Mus musculus
Source: miEAA, NPInter mature

microRNAs (1):
- mmu-miR-19a-3p

microRNA set: NONMMUG039810
